# neurodevelopmental disorder with microcephaly, ataxia, and seizures

Organism: Xenopus laevis
Source: Alliance of Genome Resources disease annotations
Evidence codes: IEA electronic annotation

An autosomal recessive intellectual developmental disorder characterized by global developmental delay and early-onset seizures that has material basis in homozygous or compound heterozygous mutation in the SARS1 gene on chromosome 1p13.

Associated genes (2):
- sars1.L (seryl-tRNA synthetase 1 L homeolog): implicated via orthology, IEA based on SARS1 (Hsa)
- sars1.S (seryl-tRNA synthetase 1 S homeolog): implicated via orthology, IEA based on SARS1 (Hsa)

Identifier: DOID:0070754
Synonyms: NEDMAS; SARS1-related condition; SARS1-related disorders
Parent terms: is a autosomal recessive intellectual developmental disorder; is a microcephaly
